small basioccipital bone
Mus musculus (genes given as human orthologs), Harmonizome dataset MPO Gene-Phenotype Associations

reduced size of the bone in the base of the cranium, frequently forming a part of the occipital in the adult, but usually distinct in the young (Mammalian Phenotype Ontology, MP_0004447)

Link: http://www.informatics.jax.org/searches/Phat.cgi?id=MP:0004447
Set type: phenotype
Association: gene-phenotype associations from phenotyping studies of knockout mice
Measurement: association by various assays depending on phenotype

Genes (7):
TBX15, FGFRL1, WNT9A, HHAT, LTBP1, SKI, NKX3-2
